Relations of Homo sapiens PPIL2 in MSigDB transcription factor motif sets, through Pathway Commons

PPIL2 has its expression controlled by ELK1.